Organism: Mus musculus
Source: CellMarker 2.0
Tissue: Heart
Condition: normal

Marker genes (6):
- Sema3d (sema domain, immunoglobulin domain (Ig), short basic domain, secreted, (semaphorin) 3D): experiment (PMID 34152268)
- Wt1 (WT1 transcription factor): experiment (PMID 34152268)
- Tcf21 (transcription factor 21): experiment (PMID 34152268)
- Gata5 (GATA binding protein 5): experiment (PMID 34152268)
- Aldh1a2 (aldehyde dehydrogenase family 1, subfamily A2): experiment (PMID 34152268)
- Tbx18 (T-box18): experiment (PMID 34152268)

Cell type: Well-established epicardial progenitor cell, Heart
Papers: Single-cell transcriptomics defines heterogeneity of epicardial cells and fibroblasts within the infarcted murine heart. eLife 2021 (PMID 34152268)
